rhombomere 4 formation (GO:0021663)
Danio rerio, FishEnrichr library GO Biological Process GeneRIF

Set type: genes linked to the term through PubMed papers that mention both

Genes (10):
- egr2b (early growth response 2b)
- hoxb1a (homeobox B1a)
- med12 (mediator complex subunit 12)
- olig2 (oligodendrocyte lineage transcription factor 2)
- ppp1r14aa (protein phosphatase 1, regulatory (inhibitor) subunit 14Aa)
- prickle1b (prickle homolog 1b)
- rest (RE1-silencing transcription factor)
- spry4 (sprouty homolog 4 (Drosophila))
- tshz3b (teashirt zinc finger homeobox 3b)
- vangl2 (VANGL planar cell polarity protein 2)
